# TG(22:5(4Z,7Z,10Z,13Z,16Z)/20:3n6/22:6(4Z,7Z,10Z,13Z,16Z,19Z))

Organism: Homo sapiens
Source: Harmonizome dataset HMDB Metabolites of Enzymes
Set type: metabolite
Association: protein-metabolite associations by manual literature curation
Measurement: association by literature curation

Genes (34):
APOA1, APOA4, APOA5, APOB, APOC3, APOE, CD36, CEL, CES1, CETP, CPT1A, CPT1B, CPT2, DGAT1, DGAT2, LIPA, LIPC, LIPE, LIPF, LIPG, LPL, MGLL, MOGAT1, MOGAT2, MOGAT3,
MTTP, P4HB, PLB1, PNLIP, PNLIPRP1, PNLIPRP2, PNPLA3, PNPLA4, SLC27A1

Link: http://www.hmdb.ca/metabolites/HMDB55059
